Carmustine
Homo sapiens, Harmonizome dataset CTD Gene-Chemical Interactions

Link: http://ctdbase.org/detail.go?type=chem&acc=D002330
Set type: chemical
Association: gene-chemical associations by manual literature curation
Measurement: association by literature curation

Genes (71):
- ABCB1 (ATP binding cassette subfamily B member 1)
- AGT (angiotensinogen)
- AKT1 (AKT serine/threonine kinase 1)
- ALAD (aminolevulinate dehydratase)
- ALOX12 (arachidonate 12-lipoxygenase, 12S type)
- APEX1 (apurinic/apyrimidinic endodeoxyribonuclease 1)
- ATR (ATR checkpoint kinase)
- BAX (BCL2 associated X, apoptosis regulator)
- BCL2 (BCL2 apoptosis regulator)
- BCL2L1 (BCL2 like 1)
- CASP3 (caspase 3)
- CAT (catalase)
- CCL2 (C-C motif chemokine ligand 2)
- CDKN1A (cyclin dependent kinase inhibitor 1A)
- CDKN2A (cyclin dependent kinase inhibitor 2A)
- CHEK1 (checkpoint kinase 1)
- CLIC1 (CLIC family member 1)
- CYP3A4 (cytochrome P450 family 3 subfamily A member 4)
- CYP3A5 (cytochrome P450 family 3 subfamily A member 5)
- DKK1 (dickkopf Wnt signaling pathway inhibitor 1)
- E2F1 (E2F transcription factor 1)
- FANCD2 (FA complementation group D2)
- FECH (ferrochelatase)
- FGF2 (fibroblast growth factor 2)
- GCLC (glutamate-cysteine ligase catalytic subunit)
- GDNF (glial cell derived neurotrophic factor)
- GFAP (glial fibrillary acidic protein)
- GSR (glutathione-disulfide reductase)
- GSTM1 (glutathione S-transferase mu 1)
- GSTM2 (glutathione S-transferase mu 2)
- GSTM3 (glutathione S-transferase mu 3)
- GSTP1 (glutathione S-transferase pi 1)
- GSTT1 (glutathione S-transferase theta 1)
- H2AX (H2A.X variant histone)
- HIF1A (hypoxia inducible factor 1 subunit alpha)
- HPRT1 (hypoxanthine phosphoribosyltransferase 1)
- IGF1 (insulin like growth factor 1)
- IL12B (interleukin 12B)
- IL1B (interleukin 1 beta)
- IL6 (interleukin 6)
- ITGB1 (integrin subunit beta 1)
- ITGB3 (integrin subunit beta 3)
- KCNA4 (potassium voltage-gated channel subfamily A member 4)
- KCND2 (potassium voltage-gated channel subfamily D member 2)
- LCN2 (lipocalin 2)
- LDLR (low density lipoprotein receptor)
- MDM4 (MDM4 regulator of p53)
- MGMT (O-6-methylguanine-DNA methyltransferase)
- MLH1 (mutL homolog 1)
- MPG (N-methylpurine DNA glycosylase)
- MSH2 (mutS homolog 2)
- NES (nestin)
- NFKB1 (nuclear factor kappa B subunit 1)
- NFKBIA (NFKB inhibitor alpha)
- NGF (nerve growth factor)
- NOS2 (nitric oxide synthase 2)
- OGG1 (8-oxoguanine DNA glycosylase)
- PDGFB (platelet derived growth factor subunit B)
- POLH (DNA polymerase eta)
- REL (REL proto-oncogene, NF-kB subunit)
- RELA (RELA proto-oncogene, NF-kB subunit)
- RELB (RELB proto-oncogene, NF-kB subunit)
- SOD1 (superoxide dismutase 1)
- SOD2 (superoxide dismutase 2)
- SYP (synaptophysin)
- TERT (telomerase reverse transcriptase)
- TGFB1 (transforming growth factor beta 1)
- TH (tyrosine hydroxylase)
- TNF (tumor necrosis factor)
- TP53 (tumor protein p53)
- TXNRD1 (thioredoxin reductase 1)
